# PLK1 (polo like kinase 1)

Organism: Homo sapiens
Source: KEA3, NetworKIN library
Content: substrates predicted by NetworKIN

Predicted substrates (202):
TSC2, CEP43, PSMC2, CYLD, PPP2R1A, CEP41, CASP7, BRD4, TOP3A, RASGRF1, NPM1, PSMB3, CDC6, RAD21, GTSE1, ASPM, KAT7, CDC25A, PRC1, PSMD1, FZR1, MAD1L1, ANAPC5, DYNC1LI1, CENPC,
KNL1, PSMC3, PSMB6, CEP57, APC, DYNC1I2, CENPU, CDC25C, AURKB, CENPT, XPO1, TANK, SKA1, NUP85, PSEN1, PSMD7, CEP170, CETN2, SEH1L, CEP135, CDK5RAP2, PKMYT1, BRCA1, PSMC1, TPR,
CLSPN, PSMD9, GORASP1, ZW10, SLK, NEK2, PSMD2, TOP2A, DSN1, TP53BP1, TUBB2A, PPP1CC, ANAPC10, IKBKG, HERC1, ANAPC2, CDC16, CSNK1D, ZWILCH, RHOA, PLEKHG6, RANBP9, BUB1, PSMA5, PSMA6,
FADD, SGO1, MAD2L1, ANAPC4, DYNC1H1, ESPL1, ERCC6L, KIF2C, CCNB2, STK3, MAPRE1, PSMF1, ALMS1, ANAPC7, MCM2, CEP152, PSMA4, CDCA8, RAD9A, PSMA3, CHEK1, KIF23, CENPV, CENPE, TERF1,
PCNT, CCNA2, AURKA, KIZ, SMC3, KIF22, RCC2, CDC23, PRKN, DLGAP5, KIF20A, PSMD14, MCM7, CDC20, NUP160, ECT2, EZR, CEP72, NUDC, OFD1, HSF1, SPC24, RACGAP1, NUP107, CSNK1E,
CNTRL, PSRC1, FOXO1, PSMD11, CLASP1, CLIP1, USP20, SPAG5, TUBGCP6, PPP1R12A, CEP55, CENPI, BUB3, KIF18A, GOLGA2, SPDL1, INCENP, PLK4, DYNC1I1, CEP76, PTTG1, CEP192, CKAP5, BUB1B, TSC1,
NSL1, TTK, YY1, RANGAP1, FBXO5, RPS27, ROCK2, NDC80, NINL, DCTN1, BABAM1, BIRC6, E2F3, PDXK, SUGT1, BLM, BRCA2, NEDD1, MKI67, SGO2, ANAPC1, HASPIN, USP28, TP53, CDC25B,
SMC1A, PIN1, CDC26, PITPNM1, EVI5, DCTN2, PRKAR2B, TPX2, EME1, CCNB1, CTNNB1, WEE1, VIM, CCNB3, TUBGCP3, NUP133, CDC45, CEP164, NUF2, PSMC5, PPP1CB, PSMC4, FOXO3, PLK1, TAOK1,
CPAP, TUBA4A
